Organism: Homo sapiens
Source: miEAA, NPInter mature

microRNAs (9):
hsa-miR-145-3p, hsa-miR-151a-3p, hsa-miR-186-3p, hsa-miR-216a-3p, hsa-miR-219a-5p, hsa-miR-3167, hsa-miR-5195-3p, hsa-miR-760, hsa-miR-876-5p

microRNA set: EPSTI1
